adherens junction organization (GO:0034332)
Drosophila melanogaster, FlyEnrichr library GO Biological Process GeneRIF

Set type: genes linked to the term through PubMed papers that mention both

Genes (14):
Abl, aPKC, baz, bou, cno, crb, CYLD, ft, mbt, pyd, Rab11, RanBPM, Rap1, Su(dx)
